GO term: renal tubular secretion
Species: Sus scrofa
Database: Gene Ontology annotations
Description: The elimination of substances from peritubular capillaries (or surrounding hemolymph in invertebrates) into the renal tubules to be incorporated subsequently into the urine. Substances that are secreted include organic anions, ammonia, potassium and drugs.
Identifier: GO:0097254
Parent terms: is a renal system process; is a excretion
Child terms with annotated genes: renal sodium excretion (1); renal potassium excretion (1); renal phosphate excretion (1); renal urate salt excretion (2)
Aspect: biological process
Evidence codes: IEA electronic annotation; ISS sequence or structural similarity

Genes annotated directly (2):
- SLC22A6 (solute carrier family 22 member 6): involved in, IEA; ISS
- ATP6V0A4 (ATPase H+ transporting V0 subunit a4): involved in, IEA

Further genes annotated to more specific terms (5):
A0A900QS94, EDNRB, CLN3, GNAS, ABCG2A
